Organism: Rattus norvegicus
Source: Gene Ontology annotations
Aspect: molecular function
Evidence codes: IBA biological aspect of ancestor; IEA electronic annotation; ISO sequence orthology

Genes annotated directly (1):
- Itpk1 (inositol-tetrakisphosphate 1-kinase): enables, IEA; IBA; ISO

GO term: inositol-1,3,4-trisphosphate 6-kinase activity
Catalysis of the reaction: 1D-myo-inositol 1,3,4-trisphosphate + ATP = 1D-myo-inositol 1,3,4,6-tetrakisphosphate + ADP + H+.
Identifier: GO:0052725
Synonyms: inositol 1,3,4-trisphosphate 6-kinase activity
Parent terms: is a inositol trisphosphate kinase activity
